Organism: Xenopus laevis
Source: Alliance of Genome Resources disease annotations
Evidence codes: IEA electronic annotation

Associated genes (2):
- rapgef2.L (Rap guanine nucleotide exchange factor 2 L homeolog): implicated via orthology, IEA based on RAPGEF2 (Hsa)
- rapgef2.S (Rap guanine nucleotide exchange factor 2 S homeolog): implicated via orthology, IEA based on RAPGEF2 (Hsa)

Disease: familial adult myoclonic epilepsy 7
A familial adult myoclonic epilepsy that has material basis in a heterozygous 5-bp repeat expansion in the RAPGEF2 gene on chromosome 4q32.1.
Identifier: DOID:0111694
Synonyms: BAFME7; BENIGN ADULT FAMILIAL MYOCLONIC EPILEPSY 7; FAME7; familial cortical myoclonic tremor and epilepsy 7; familial cortical myoclonic tremor with epilepsy 7; FCMTE7
Parent terms: is a autosomal dominant disease; is a familial adult myoclonic epilepsy
